CIPEPOFOL
Homo sapiens, DGIdb

Targets (16):
- GABRA1 (gamma-aminobutyric acid type A receptor subunit alpha1): agonist; ChEMBL
- GABRA2 (gamma-aminobutyric acid type A receptor subunit alpha2): agonist; ChEMBL
- GABRA3 (gamma-aminobutyric acid type A receptor subunit alpha3): agonist; ChEMBL
- GABRA4 (gamma-aminobutyric acid type A receptor subunit alpha4): agonist; ChEMBL
- GABRA5 (gamma-aminobutyric acid type A receptor subunit alpha5): agonist; ChEMBL
- GABRA6 (gamma-aminobutyric acid type A receptor subunit alpha6): agonist; ChEMBL
- GABRB1 (gamma-aminobutyric acid type A receptor subunit beta1): agonist; ChEMBL
- GABRB2 (gamma-aminobutyric acid type A receptor subunit beta2): agonist; ChEMBL
- GABRB3 (gamma-aminobutyric acid type A receptor subunit beta3): agonist; ChEMBL
- GABRD (gamma-aminobutyric acid type A receptor subunit delta): agonist; ChEMBL
- GABRE (gamma-aminobutyric acid type A receptor subunit epsilon): agonist; ChEMBL
- GABRG1 (gamma-aminobutyric acid type A receptor subunit gamma1): agonist; ChEMBL
- GABRG2 (gamma-aminobutyric acid type A receptor subunit gamma2): agonist; ChEMBL
- GABRG3 (gamma-aminobutyric acid type A receptor subunit gamma3): agonist; ChEMBL
- GABRP (gamma-aminobutyric acid type A receptor subunit pi): agonist; ChEMBL
- GABRQ (gamma-aminobutyric acid type A receptor subunit theta): agonist; ChEMBL
